GO term: Wnt-protein binding
Species: Mus musculus
Database: Gene Ontology annotations
Description: Binding to a Wnt-protein, a secreted growth factor involved in signaling.
Identifier: GO:0017147
Parent terms: is a protein binding
Aspect: molecular function
Evidence codes: IBA biological aspect of ancestor; IDA direct assay; IEA electronic annotation; IPI physical interaction; ISO sequence orthology; ISS sequence or structural similarity; TAS traceable author statement

Genes annotated directly (30):
- Fzd5 (frizzled class receptor 5): enables, IPI with Wnt3a (has input Wnt3a) PMID:18606138; IEA; ISS; IBA; 1 more
- Fzd1 (frizzled class receptor 1): enables, IPI with Wnt7b (has input Wnt7b) PMID:15923619; IBA; IEA; ISO
- Fzd10 (frizzled class receptor 10): enables, IPI with Wnt7b (has input Wnt7b) PMID:15923619; IBA
- Reck (reversion-inducing-cysteine-rich protein with kazal motifs): enables, IPI with UniProtKB:O00755 PMID:30026314
- Ryk (receptor-like tyrosine kinase): enables, IPI with Wnt1 (has input Wnt1) PMID:15454084; IPI with Wnt3a (has input Wnt3a) PMID:15454084; IPI with Wnt1 PMID:15454084; IPI with Wnt3a PMID:15454084; 4 more
- Fzd4 (frizzled class receptor 4): enables, IPI with UniProtKB:Q98SN7 PMID:12490564; IBA; ISO; IEA
- Cthrc1 (collagen triple helix repeat containing 1): enables, IPI with Wnt5a (has input Wnt5a) PMID:18606138; IPI with Wnt3a (has input Wnt3a) PMID:18606138; IPI with Wnt11 (has input Wnt11) PMID:18606138
- Wif1 (Wnt inhibitory factor 1): enables, ISO PMID:10201374
- Lrp5 (low density lipoprotein receptor-related protein 5): enables, IPI with Wnt1 (has input Wnt1) PMID:11956231; IPI with Wnt4 (has input Wnt4) PMID:11956231; IEA; ISO
- Ror1 (receptor tyrosine kinase-like orphan receptor 1): enables, IBA; IEA; ISO
- Ror2 (receptor tyrosine kinase-like orphan receptor 2): enables, IPI with Wnt5a (has input Wnt5a) PMID:18606138; IBA; ISO
- Porcn (porcupine O-acyltransferase): enables, IPI with Wnt3a PMID:24798332; IBA
- Sfrp4 (secreted frizzled-related protein 4): enables, IBA; ISO; IEA; ISO PMID:17462603
- Cripto (cripto, EGF-CFC family member): enables, IPI with UniProtKB:P49893 PMID:15797385
- Fzd6 (frizzled class receptor 6): enables, IPI with Wnt4 PMID:15265686; IPI with Wnt3a (has input Wnt3a) PMID:18606138; IBA
- Sfrp2 (secreted frizzled-related protein 2): enables, IPI with Wnt5a (has input Wnt5a) PMID:17462603; IPI with Wnt3a (has input Wnt3a) PMID:17462603; IBA
- Trabd2b (TraB domain containing 2B): enables, ISS; IBA; IEA; ISO
- Ptpro (protein tyrosine phosphatase receptor type O): enables, IDA PMID:20804755; IBA
- Apcdd1 (adenomatosis polyposis coli down-regulated 1): enables, IEA; ISS; IBA; ISO
- Lrp6 (low density lipoprotein receptor-related protein 6): enables, IPI with Wnt3a (has input Wnt3a) PMID:18606138; IEA; ISO
- Musk (muscle, skeletal, receptor tyrosine kinase): enables, IBA
- Fzd3 (frizzled class receptor 3): enables, IBA; IEA; ISO
- Frzb (frizzled-related protein): enables, IPI with Wnt3a (has input Wnt3a) PMID:17462603; IDA PMID:9178261; IBA
- Fzd9 (frizzled class receptor 9): enables, IBA; IEA; ISO
- Fzd8 (frizzled class receptor 8): enables, IPI with UniProtKB:P28026 PMID:11357136; IPI with Wnt1 (has input Wnt1) PMID:15454084; IPI with Wnt9b PMID:20093360; IPI with Wnt5a PMID:20093360; 4 more
- Wls (wntless WNT ligand secretion mediator): enables, IDA PMID:19841259; IEA; IBA; ISO
- Sfrp5 (secreted frizzled-related sequence protein 5): enables, IBA
- Sfrp1 (secreted frizzled-related protein 1): enables, IBA; IEA; ISO; ISO PMID:17462603
- Fzd7 (frizzled class receptor 7): enables, IPI with UniProtKB:P34383 PMID:19497282; IBA; ISO
- Fzd2 (frizzled class receptor 2): enables, IBA
